hypomyelinating leukodystrophy 8
Xenopus laevis, Alliance of Genome Resources disease annotations

A hypomyelinating leukodystrophy characterized by autosomal recessive inheritance of early childhood onset of cerebellar ataxia, mild intellectual disabilities associated with diffuse hypomyelination and variable development of oligodontia and/or hypogonadotropic hypogonadism that has material basis in compound heterozygous mutation in the POLR3B gene on chromosome 12q23.

Identifier: DOID:0060797
Synonyms: 4H leukodystrophy 2; cerebellar hypoplasia with endosteal sclerosis; endosteal sclerosis-cerebellar hypoplasia syndrome; HLD8; hypomyelinating leukodystrophy 8 with or without oligodontia and-or hypogonadotropic hypogonadism
Parent terms: is a autosomal recessive disease; is a cerebellar ataxia; is a hypomyelinating leukodystrophy; is a osteosclerosis; is a Neurodevelopmental Disorders
Evidence codes: IEA electronic annotation

Associated genes (1):
- polr3b.S (polymerase (RNA) III (DNA directed) polypeptide B S homeolog): implicated via orthology, IEA based on POLR3B (Hsa)
